Organism: Homo sapiens
Source: MSigDB C2, Enrichment Map gene sets

Genes (15):
DFFB, DFFA, AIFM1, BCL2, DIABLO, BIRC2, CASP8, BIK, CASP3, BIRC3, BAX, BAK1, CASP9, APAF1, CASP6

Pathway: BIOCARTA_MITOCHONDRIA_PATHWAY
